# PTPRR

Organism: Homo sapiens
Source: Harmonizome dataset DEPOD Substrates of Phosphatases
Set type: phosphatase
Association: substrate-phosphatase associations from curation of literature and protein informatics databases
Measurement: association by data aggregation

protein tyrosine phosphatase, receptor type, R. The protein encoded by this gene is a member of the protein tyrosine phosphatase (PTP) family. PTPs are known to be signaling molecules that regulate a variety of cellular processes including cell growth, differentiation, mitotic cycle, and oncogenic transformation. This PTP possesses an extracellular region, a single transmembrane region, and a single intracellular catalytic domain, and thus represents a receptor-type PTP. Silencing of this gene has been associated with colorectal cancer. Multiple transcript variants encoding different isoforms have been found for this gene. This gene shares a symbol (PTPRQ) with another gene, protein tyrosine phosphatase, receptor type, Q (GeneID 374462), which is also located on chromosome 12. [provided by RefSeq, May 2011] (NCBI Entrez Gene Database, 5801)

Genes (1):
MAPK7

Link: http://www.koehn.embl.de/depod/showp.php?gene=PTPRR
